microRNA set: GO0002675 positive regulation of acute inflammatory response
Species: Homo sapiens
Database: miEAA, miRWalk GO mature

microRNAs (19):
- hsa-let-7a-5p
- hsa-miR-1-3p
- hsa-miR-122-5p
- hsa-miR-124-3p
- hsa-miR-130a-3p
- hsa-miR-148b-3p
- hsa-miR-155-5p
- hsa-miR-192-5p
- hsa-miR-206
- hsa-miR-215-5p
- hsa-miR-26a-5p
- hsa-miR-26b-5p
- hsa-miR-302a-3p
- hsa-miR-320a-3p
- hsa-miR-335-5p
- hsa-miR-365a-3p
- hsa-miR-590-3p
- hsa-miR-615-3p
- hsa-miR-98-5p
